methylcrotonoyl-CoA carboxylase complex
Aspergillus nidulans FGSC A4, Gene Ontology annotations

A protein complex capable of methylcrotonoyl-CoA carboxylase activity. In mammals, it is a mitochondrial complex comprising a dodecamer of 6 alpha and 6 beta subunits: MCCC-alpha has a covalently bound biotin essential for the ATP-dependent carboxylation; MCCC-beta possesses carboxyltransferase activity which presumably is essential for binding to 3-methylcrotonyl-CoA.

Identifier: GO:1905202
Parent terms: is a catalytic complex
Aspect: cellular component
Evidence codes: IBA biological aspect of ancestor

Genes annotated directly (1):
- ANIA_04687 (protein mccB): part of, IBA
